Organism: Candida parapsilosis CDC317
Source: Gene Ontology annotations
Aspect: molecular function
Evidence codes: IEA electronic annotation

Genes annotated directly (1):
- CPAR2_300150: enables, IEA

Further genes annotated to more specific terms (1):
CPAR2_207670

GO term: adenosine deaminase activity
Catalysis of the reaction: adenosine + H2O = inosine + NH4+.
Identifier: GO:0004000
Synonyms: adenosine deaminase reaction
Parent terms: is a hydrolase activity, acting on carbon-nitrogen (but not peptide) bonds, in cyclic amidines; is a deaminase activity
Child terms with annotated genes: tRNA-specific adenosine deaminase activity (2)
